human cytomegalovirus infection
Homo sapiens, Alliance of Genome Resources disease annotations

A viral infectious disease that has material basis in Human betaherpesvirus 5 (Cytomegalovirus humanbeta5).

Identifier: DOID:0080827
Parent terms: is a Cytomegalovirus Infections
Evidence codes: IAGP association of genotype and phenotype; IEP expression pattern

Associated genes (3):
- IL32 (interleukin 32): marker, IEP PMID:23402302
- KIR3DS1 (killer cell immunoglobulin like receptor, three Ig domains and short cytoplasmic tail 1): implicated, IAGP PMID:25253288
- REN (renin): marker, IEP PMID:29752343
